# PMC6547541-13059 2019 1713 MOESM2 ESM.xlsx-Eig DN-Unnamed 63

Organism: Homo sapiens
Source: Enrichr library Rummagene signatures
Set type: gene sets mined from supplementary tables of open-access papers
Resource: https://rummagene.com/

Labelled down (27):
SIPA1 TNFRSF10C SMO WWC1 ZBTB16 TNFRSF10D SP100 SRPK1 SPRY1 TNFRSF10B SAMHD1 RBPJ RELB TNFRSF10A RTN4R RHOU TRAF7 ZNF710 PYGL PIP5K1B SLC9A1 ZFP36L1 SMAD6 PTPRH TRPM4
VTN SAV1

Study: PMC6547541
